Organism: Homo sapiens
Source: Enrichr library lncHUB lncRNA Co-Expression
Set type: genes whose expression correlates most with the named gene across public RNA-seq samples
Resource: https://amp.pharm.mssm.edu/lnchub/

Genes (100):
- APCDD1L (APC down-regulated 1 like)
- ARHGAP19 (Rho GTPase activating protein 19)
- ARHGAP19-SLIT1 (ARHGAP19-SLIT1 readthrough (NMD candidate))
- BMP8B (bone morphogenetic protein 8b)
- CALU (calumenin)
- CD55 (CD55 molecule (Cromer blood group))
- CFAP20DC (CFAP20 domain containing)
- CHST6 (carbohydrate sulfotransferase 6)
- CNBD1 (cyclic nucleotide binding domain containing 1)
- COL19A1 (collagen type XIX alpha 1 chain)
- CREB3L2 (cAMP responsive element binding protein 3 like 2)
- CSPG4 (chondroitin sulfate proteoglycan 4)
- CT45A2 (cancer/testis antigen family 45 member A2)
- CT45A8 (cancer/testis antigen family 45 member A8)
- CT45A9 (cancer/testis antigen family 45 member A9)
- DCBLD2 (discoidin, CUB and LCCL domain containing 2)
- DCDC2C (doublecortin domain containing 2C)
- DHH (desert hedgehog signaling molecule)
- DNAH5 (dynein axonemal heavy chain 5)
- DYNLT3 (dynein light chain Tctex-type 3)
- EHBP1 (EH domain binding protein 1)
- ERCC1 (ERCC excision repair 1, endonuclease non-catalytic subunit)
- FAM3C (FAM3 metabolism regulating signaling molecule C)
- FRMD4A (FERM domain containing 4A)
- GCNA (germ cell nuclear acidic peptidase)
- GDNF (glial cell derived neurotrophic factor)
- GPAT3 (glycerol-3-phosphate acyltransferase 3)
- HNRNPCL1 (heterogeneous nuclear ribonucleoprotein C like 1)
- INHBA (inhibin subunit beta A)
- INPP5F (inositol polyphosphate-5-phosphatase F)
- ITGA10 (integrin subunit alpha 10)
- KDELR3 (KDEL endoplasmic reticulum protein retention receptor 3)
- LCTL (lactase like)
- LIF (LIF interleukin 6 family cytokine)
- LOXL3 (lysyl oxidase like 3)
- LRAT (lecithin retinol acyltransferase)
- MAGEB18 (MAGE family member B18)
- MAGEC2 (MAGE family member C2)
- MBD3L2 (methyl-CpG binding domain protein 3 like 2)
- MBD3L2B (methyl-CpG binding domain protein 3 like 2B)
- MBD3L3 (methyl-CpG binding domain protein 3 like 3)
- MBD3L5 (methyl-CpG binding domain protein 3 like 5)
- MOSMO (modulator of smoothened)
- MRPS6 (mitochondrial ribosomal protein S6)
- OPN1SW (opsin 1, short wave sensitive)
- OPRD1 (opioid receptor delta 1)
- OR10A6 (olfactory receptor family 10 subfamily A member 6 (gene/pseudogene))
- OR4F15 (olfactory receptor family 4 subfamily F member 15)
- OR51B2 (olfactory receptor family 51 subfamily B member 2)
- OR51B5 (olfactory receptor family 51 subfamily B member 5)
- OR5AK2 (olfactory receptor family 5 subfamily AK member 2)
- OR8G5 (olfactory receptor family 8 subfamily G member 5)
- PHLDA1 (pleckstrin homology like domain family A member 1)
- PPFIBP1 (PPFIB scaffold protein 1)
- PRAMEF1 (PRAME family member 1)
- PRAMEF12 (PRAME family member 12)
- PRAMEF13 (PRAME family member 13)
- PRAMEF14 (PRAME family member 14)
- PRAMEF2 (PRAME family member 2)
- PRAMEF20 (PRAME family member 20)
- PRAMEF26 (PRAME family member 26)
- PRAMEF27 (PRAME family member 27)
- PRAMEF5 (PRAME family member 5)
- PRAMEF6 (PRAME family member 6)
- PXN (paxillin)
- RFPL4A (ret finger protein like 4A)
- RFPL4AL1 (ret finger protein like 4A like 1)
- RTL1 (retrotransposon Gag like 1)
- SERPINE2 (serpin family E member 2)
- SH2B3 (SH2B adaptor protein 3)
- SH3TC2 (SH3 domain and tetratricopeptide repeats 2)
- SLAMF9 (SLAM family member 9)
- SLC20A1 (solute carrier family 20 member 1)
- SLC5A3 (solute carrier family 5 member 3)
- SPRED3 (sprouty related EVH1 domain containing 3)
- SRPX (sushi repeat containing protein X-linked)
- SSU72L6 (SSU72 like 6)
- STC1 (stanniocalcin 1)
- STEAP1B (STEAP family member 1B)
- STK17A (serine/threonine kinase 17a)
- SYTL5 (synaptotagmin like 5)
- TAF11L12 (TATA-box binding protein associated factor 11 like 12)
- TAF11L14 (TATA-box binding protein associated factor 11 like 14)
- TEX48 (testis expressed 48)
- TIMP3 (TIMP metallopeptidase inhibitor 3)
- TMEM158 (transmembrane protein 158)
- TMEM244 (transmembrane protein 244)
- TNFRSF19 (TNF receptor superfamily member 19)
- TRAF1 (TNF receptor associated factor 1)
- TRIM43 (tripartite motif containing 43)
- TRIM43B (tripartite motif containing 43B)
- TRIM64 (tripartite motif containing 64)
- TRIM64B (tripartite motif containing 64B)
- TRIM64C (tripartite motif containing 64C)
- TSLIG3A (tRNA splicing ligase complex subunit 3A)
- USP53 (ubiquitin specific peptidase 53)
- VAT1L (vesicle amine transport 1 like)
- ZBTB38 (zinc finger and BTB domain containing 38)
- ZSCAN4 (zinc finger and SCAN domain containing 4)
- ZSCAN5B (zinc finger and SCAN domain containing 5B)

Set: LINC01870
